Organism: Schizosaccharomyces pombe
Source: Gene Ontology annotations
Aspect: cellular component
Evidence codes: IEA electronic annotation

Genes annotated directly (1):
- snd1 (tudor domain and nuclease, Snd1): part of, IEA

Further genes annotated to more specific terms (5):
ago1 arb1 arb2 chp1 tas3

GO term: RNAi effector complex
Any protein complex that mediates the effects of small interfering RNAs on gene expression. Most known examples contain one or more members of the Argonaute family of proteins.
Identifier: GO:0031332
Parent terms: is a ribonucleoprotein complex
Child terms with annotated genes: RITS complex (3); ARC complex (3)
